# NONMMUG000475

Organism: Mus musculus
Source: miEAA, NPInter mature

microRNAs (22):
- mmu-miR-503-5p
- mmu-miR-6419
- mmu-miR-6342
- mmu-miR-6353
- mmu-miR-15a-5p
- mmu-miR-1907
- mmu-miR-497a-5p
- mmu-miR-195a-5p
- mmu-miR-182-5p
- mmu-miR-199b-5p
- mmu-miR-5127
- mmu-miR-449c-5p
- mmu-miR-136-5p
- mmu-miR-378a-3p
- mmu-miR-96-5p
- mmu-miR-322-5p
- mmu-miR-15b-5p
- mmu-miR-452-3p
- mmu-miR-876-5p
- mmu-miR-149-5p
- mmu-miR-199a-5p
- mmu-miR-16-5p
